Regulator: TFAP2A (transcription factor AP-2 alpha)
Organism: Homo sapiens
Source: RegNetwork

Targets (3580):
KLRC3 BHLHE40 ZFPL1 CEP63 TBC1D16 ZFAND4 IGFBP2 TPD52L2 H4C1 STK32C LOC440700 VCP ST7-OT4 NSD3 ZFP36L1 KRR1 LNCOC1 QNG1 ABCB8 GTF3C4 RMDN3 SNHG28 MROH8 ATP10A BAIAP2L2
MT2A PNRC1 LAMB1 NOC3L ALAS1 NIBAN1 MTUS1 PRR34 RALB ANKRD30BL SMIM22 RHOV SLC44A1 DAPK2 SNRPB2 ACSL3 RAD18 IGFBP5 TECR ABHD1 P2RY2 PPM1J SRGAP1 GDPGP1 L1CAM
BRD2 CBR3 EHBP1L1 MINDY2 TIMP1 CENPB HACE1 RNF138 ASB1 FBXO22 ZC3H12C HGS MC1R MEIOB CYB5R1 AGMAT SAP30L CCL22 SNRPE CLCN6 MYL12A TMOD3 COG1 VRK2 CYP1A1
STOM ZXDB ACO1 MCM9 DALRD3 ZNF639 TNFRSF11A IL13 OSGIN1 SLC12A6 CAVIN3 NAPA-AS1 ZNF799 APC SCGB1D2 GJB4 LRRC61 AKAP11 SLC25A20 MAFA ZFHX2 TM2D2 BOLA2B HCN2 LOC389765
PAPPA ASPH INO80 RPL36A-HNRNPH2 B4GALT1 ESR1 MBD2 PRC1 BCKDHA LINC01220 BAG6 H3C15 MAFG SLC1A5 MACROD1 NTRK3 MAGI3 RBL2 TNFRSF10B KBTBD4 TMEM60 ASB9 HNRNPH2 ARL14EP MTR
CKS2 CD320 SLC27A2 MIR4470 PHC3 CT62 ALOX12-AS1 ATP2B1-AS1 PRDX3 FZR1 PPP1CA SUN1 CHPF MIR4505 MIR933 PPP4C DEPDC5 NFKB2 GREB1L TEX264 CCNB2 SNORD47 SLC25A13 ESYT2 CDC40
PIP4K2B CSF1R TAP1 ELANE MIR4453HG LINC-PINT TSNAX-DISC1 ZMYND8 NIPAL1 TAF7 PTAFR TMEM167A ARHGEF35 LAPTM5 PGAP2 LOC100630923 ID1 RTN4 HYOU1 KDM6A PABPC4 MOCOS PPP2R5B SLC19A1 GARRE1
YBX1 MSRA TST EFEMP2 SNAI1 SF3B4 KIFC3 LSM1 RPS16 IDH2 SLC16A6 NXT1 MIR4519 NET1 ASCC3 CLU STX3 DNAJC16 ITGB1BP1 HP1BP3 DHX34 NSL1 CHML LIMA1 ELFN2
TPK1 SLC43A1 FOXA1 WASHC4 CYP4V2 IFT20 SUMO3 PGAP4 TLX3 PGRMC1 HOXA3 PRPF6 DNMT3B DIDO1 IMPA2 GRAMD1A RAI14 PDHA1 PRELID3A SOX15 XXYLT1 STX16 DDX54 C1orf53 AMDHD1
WASHC2C SRM DUSP13B SH2B3 THEM6 POU2F3 ZDHHC16 IGF2 SWAP70 ANKRD1 MAL2 CIB1 LINC00957 ATF3 ZBTB42 WNT9A METAP1D DLL4 SLC7A10 TMEM47 BMP2K GMEB2 NOTCH3 ARFRP1 C11orf58
ZNF774 SERPINB10 CASD1 AJM1 AHI1-DT DDHD2 ESCO1 EFCAB14 NALF2 FOXN3 AVPR2 KCTD3 PCIF1 BAIAP2 UBXN11 ARSA EGR1 SLC35E2A CDK2AP1 GPD1L HNRNPUL2 GPR176 PEDS1-UBE2V1 MVD BCL2
LRFN4 C20orf141 SIRPA PLEKHA5 MIR1260B HTR4 HSF4 INPP5F MIR4734 CXADR C1QTNF1 MIR92A1 UBE2R2 HNRNPF SNORD44 PDE2A SNORA67 ZBTB7C PRSS36 CLTC MYLIP NAA80 RNF31 BBS4 FPGS
GNRHR PRKCA MIR1204 FSCN2 ASB2 UBE2H PHC2 TERF2 NOL4L FBXW5 SDHAF1 CISD2 MARK3 HACD2 GPR84 IRF2BPL TMEM267 NTRK1 YWHAH CHMP1A C2CD2 PAXBP1-AS1 S100PBP SEMA3F RALGDS
IRAG1-AS1 TAFAZZIN CNTLN GNAS NIPBL KTN1 MTARC1 MIR30A GUCA2B HMX3 PTPN3 CCDC18 NHLH1 FARSA DMRTA1 RPS6KA4 HSD17B4 XRCC2 RPIA RNPEP MIR3663 FSCN3 TCAF1 TAFA5 STC2
ANKRD10 NOS3 TPRA1 GMDS-DT DNASE1L1 ICA1L REL JARID2 RMND1 CNKSR1 RPL10 MUC1 LINC00869 LETMD1 DLG3 COQ6 ADGRE5 ARHGAP27 SHISA5 ITIH4 ATP9A MIR22HG SOD2 RHOG WNT7A
CTSS LGR6 CLSTN1 MVP DPY19L3 SHROOM3 RPL36A PLEK2 MTIF3 CHD1L F8A3 GEMIN8 RUSC2 IRF6 PTP4A1 MCAM AFTPH MARCKSL1 CBX7 MAGI1 SLC11A2 PRR7-AS1 ANAPC2 TBC1D10C C21orf91
MIR191 RECQL4 ARID1A HCFC2 ATP2A2 CATSPERQ LINC00963 BLTP2 NME9 CDCA7 PDXDC1 PROSER2-AS1 CD7 EED LY6E-DT HOTAIR GATAD1 MIR4785 CYTH2 POLR2A PDSS2 SNORD95 SMCR8 TTC8 UNC45A
NOG PPAT SMN1 H19 ERVW-1 RUSC1 SESTD1 KIFBP ZDBF2 PCYT1B ANXA11 HADHB FAM229A ZNF335 ZNF862 CCDC71 SMYD2 KIF1C ADAMTS5 MYOD1 TARS3 PIK3R5 MICAL3 CD22 MEST
PYGO1 PCBD2 HNRNPA2B1 NSUN2 LINC00857 SPIRE1 TOMM70 UBE2A NCKAP5L CSNK1E MIR3191 BRAT1 CNNM3 SLC35C1 ZNRD2-DT PDK1 ERLIN1 CCL17 CHRAC1 TNPO1 CCDC43 ZBTB14 BLOC1S6 PFKFB2 NR1H3
RP1L1 SKP1 EDEM1 PDXDC2P-NPIPB14P MTMR12 LIFR DOK7 ENO3 STAT3 DPP3 MAP4 RFXAP ATP1B2 LINC00526 RAB10 ESRP2 RBM34 CDK5R2 LMNA SNORD12B C1orf220 ZNF675 DFFB LINC00896 MIR3158-1
HLA-F-AS1 COL6A2 TRIB3 CDC25A CRTAC1 PARD6A GOLGA8B JMJD8 GPX1 GFER GYG1 LINC00499 CRX PPP4R1L ANXA8L1 POLD1 CUL4A INF2 PARN ANKMY2 TNF PPP1R9A HEPH ZSCAN2 CHRM3
ZDHHC22 CYB5R3 SPIDR CSPP1 HPGDS GCFC2 DYNLT3 HSH2D FOXN3-AS1 TLR6 CD36 DGLUCY SHMT1 ADCK1 KCTD11 CALM2 LRP4-AS1 LRCH4 GPR132 KIF2A CTDSP1 UBE3A JPH2 FIG4 LINC00863
RPL12 PLOD2 MEN1 MGAT5B CTNNB1 NME3 ZFYVE9 LIPT2 MIR4801 SAMD13 IKBIP SMG1P1 PARP16 NPAS2 BCAT2 LINC01089 MTSS2 SNORD84 NUCB2 CELF1 SNX12 DEDD2 SMG9 MIR1184-3 CSF3
SCAMP1 STRADB NNT KEAP1 KIAA0319 C15orf62 TRMT2A ZNF507 GATAD2A APOE MRPL44 HSPA8 SLC16A3 TTC9C C16orf95 ZNRF2P1 TRIM44 SBF2-AS1 LINC00612 ATP1A1 ABCB10 SRPK1 ADRA2B EBI3 RITA1
PRKACB STXBP1 MTG1 IBTK PSCA ACTG1 ATOSA RGS20 SETX PRKD2 NOTCH1 RC3H2 AVL9 RELT ZBTB34 ALDH3B1 RASSF8 MAPT-IT1 RNF223 GLI1 PLD2 OXSR1 CERS5 LINC01588 TEKTIP1
ESYT1 CREB3 FGF11 ADGRE1 DLGAP1-AS1 THOC5 KYAT3 HMGN2 STAU1 NT5E RIPOR3 PPP6R2 FBXO44 MTHFS DRC3 LOC389247 DDAH1 CRTAP ACY1 TASOR LRIG2 KIF22 SEC14L4 AAMDC GPC1
SWT1 PDLIM7 SIM2 PSMB9 CISD3 TRUB2 PVR MYO1G KDM2A CYP1B1 NDUFAF4 NRAS ARAP1 DUSP4 CDYL2 MED26 TIGAR LAMP1 SNORA48 ISL2 LCNL1 RASGRP1 ACVR2B GEMIN8P4 AFDN-DT
EXOSC5 WEE1 MIR4434 PPP1R12C AKT1S1 TOR1AIP2 ECM1 MCM2 MRPL38 SGK3 MTRES1 SIGLEC10 LONP1 FUT8-AS1 IRX4 SGTB MIR1184-2 DMAC2L PIEZO1 SPSB2 NMNAT1 LOC286059 SLC13A4 SLC7A5 KDM5B
SSBP4 LOC91450 VHL ATIC IFT38 RHPN1-AS1 FBXL20 RBM5 MYDGF CASKIN2 HSPA5 PHLDA2 ZC3H14 H2AC20 DGAT1 RABEP1 LUC7L2 MIR3194 MPC2 SEMA5B HLCS RBM15-AS1 ZNF449 PTH1R TAOK3
LPCAT1 CENPN ST3GAL3 ZBTB21 DRD1 TMPRSS3 CD79A GPCPD1 MIMT1 PEX3 TH NSUN6 TMTC3 LTC4S H3C14 FBXL19 PPP2R5A CASP6 MIR4787 SLC39A6 UNKL PABPC1 SSNA1 BCL2L1 CGA
LRPPRC HM13 CCDC78 MIR3153 SIX2 HVCN1 ZKSCAN8 DNAJB9 OSBPL1A SLC25A25 SLX1A-SULT1A3 COQ10A FBXW4 PKMYT1 COTL1 TBC1D17 TMEM68 BRSK1 SPAG4 NMRAL1 EIF6 MIR4641 NRBP1 WFIKKN1 ACAP3
UQCR11 HNRNPC ST8SIA3 TUBG1 DRAM2 NEK6 TGIF1 LRTOMT CAPG ESPL1 HEY1 NR3C1 LINC00265 FNDC3B GALNS RNPS1 PARP1 MPLKIP THYN1 GAL STARD13 ATF2 UBASH3A MIR4492 SLITRK5
METTL21A CHGA PPP1R36 LINC02874 PNMT POU5F1 TMEM43 KLF12 CMC2 C15orf61 MAP3K14-AS1 SLC45A4 TPT1-AS1 PCYOX1 GRID1 SGO1 CAMKK2 CTBP1-DT WNK2 NRXN1 NDUFA10 ITGB2 BTBD1 ADAMTSL5 CAPN15
HEXB PDIA6 TTC7B RNF145 NAGK BAZ2A OAT SLMAP TARBP2 SLC39A14 SYN2 UBE2M PDZD9 MISP DENND1B POLR1HASP PLAAT3 F8 ZSWIM6 LOXL4 ETV5 RNF19B ALDH3A2 HNRNPUL2-BSCL2 JMY
VSTM2B CPAP PAX2 PTGS2 KRT18 HDIP1 ZNF181 SAT1 TMEM52 ALOXE3 F2R IL2RB DHCR24 INTS5 PACS1 PPL UBAP2 DUSP14 SEC14L5 SYNJ1 MZF1-AS1 ADAMTS13 ERP44 GCHFR LOC100507547
LINC00235 LGMN PLIN3 ST6GALNAC2 MRPL34 HEXA HSD17B1 INPP5A BCR SUSD1 SENP3-EIF4A1 SYT1 SLIT2 GAS1RR DHCR7 DCAKD ST8SIA2 WSB1 PJA2 TSGA10 MYB RPUSD2 PRDM11 WNT2B SLC66A1
VPS13C SUCLA2 EPC2 FBXL6 CASP1 SH3GLB1 PRNP BMAL2 DUSP10 SMAD6 TMED5 LINC01686 ZNF219 TSPAN3 FLJ38576 SMN2 C1orf159 BCDIN3D-AS1 IRF1 MYO10 ATP6V0A2 RBBP7 MIR27A RNF7 RPSAP9
FBXO45 PPT2-EGFL8 NSA2 FBXO11 RRN3P3 JPX VTRNA1-1 ZNF84 SLC4A7 PARP12 CIZ1 HECTD1 DPYSL2 TOP2A CDV3 KITLG ACADVL NFYC-AS1 SNORA65 HCG27 TEC CFLAR ROCK1P1 FAM216A KAZALD1
PPP1R16B GDNF MIR4667 RBM27 GPN3 PROSER1 PPP1R3B RGS7BP SIPA1L3 SEPTIN8 ZNF608 LOC100134368 SHISA8 POMC ESRRA ATP5PO SPOCK1 PLEKHA3 FRAT2 ITPR1 HINT1 MIR4479 VAMP8 APBA1 FADS3
GNAO1 RBM15 AHSA2P GUSBP3 MKLN1 ANO8 PMS2 ANKRD17 PHF1 MBTPS1 ZCWPW1 UEVLD CFD ZNRF3-AS1 UNK LIMD1 LIMK1 NECAB3 ABHD14A-ACY1 RGL3 NPR1 MSMP TESK1 SMAD7 GLA
ATOSB CORO6 MIR200C ARID5A UCA1 HNRNPU IFITM4P DNAJB2 TSPAN9 SEC16A ABT1 CITED2 BMP1 ROCK2 MAZ GON4L PTPRM FOSL1 TUBB4B APEH CD58 PPT2 GRINA TEX30 ABCA15P
SNORD72 SPDL1 MSANTD2 MICOS10 CPEB2-DT S100A13 TBXA2R ST6GALNAC4 CGN LSR ZDHHC4 CALCB ASNS XPOT RASSF3 CDC20 PTEN IL27RA CCSER2 CEP290 HMGCS2 PFN1 PIGQ CINP CEP83
SIPA1 HSCB ALG10 GSS RPS6KA2 AMMECR1L NPDC1 LARP1B WDR53 H3P6 SNORD12C ARSB CRYZL1 TCAIM NCAPD3 CDK3 PIP5KL1 NFE2 COL5A1 SMARCB1 ATN1 SH2D3A PRKDC MIR4669 FLOT1
SHTN1 TADA3 BRF2 ELK1 CBS EPB41L4A MAN1B1-DT DCK POLR2H PDK2 TNIP1 FH LGR4 PTGES3 PFKL PRPF40A MIR3649 IFT122 ZNRD2 EPB41L1 PDZD11 ASF1B MIR320B1 TNNI2 ELP2
REPIN1 MNT KYNU AKR7A2 COL1A1 SLC16A5 TLCD1 BTBD19 BST1 DESI2 ATXN7L3 MNX1 SLC7A2 COX6A1 NUSAP1 RNPEPL1 SLC2A6 UNC13D SNCAIP FMNL1 UVRAG KRT8 ZNF155 KLRC2 MSX1
GOLGA1 SDK2 CEP104 LOC400684 MNX1-AS1 CYB5D1 PPP1R3C HOTTIP SFMBT1 CLIC4 HOXA4 KPNA1 KCNAB2 ETS2 FAM76B CDC73 CAPN5 DIO3 EPB41L4A-DT PAM16 RALBP1 PDCD10 PTGES2 KANSL1 DKKL1
LRSAM1 USP2-AS1 ZNF497 B4GALNT1 THTPA SGSM2 ZNF566 FOXO1 CCNF GCAT SACK1D BCAR1 COBLL1 MCOLN1 HERC4 MUC6 XRCC4 CFL1 PRP4K AMN1 IFNGR1 PDE4D LYSMD4 SH3RF1 EDC4
BOLA2 NAA38 CELF2 LOC613038 TMEM105 MLEC DCAF17 EIF2AK4 LOXL2 CDCA7L CLN5 LOC644656 PDE4DIP OTUD5 ALKBH3-AS1 DNAJC30 LOXL1-AS1 DRC8 DNAJB1 NKAP SRSF7 SMTN MICA MTRR HSPA12A
C2orf15 NDC80 RSF1 GGT1 MIR4257 ARHGAP19-SLIT1 TMEM64 DOLK NTN3 KLC2 SMPD1 TRAF2 SLC35E2B AMD1 METTL26 SYNPO HOXC9 HIVEP2 OXA1L RBM38 ACTC1 LIMD2 BATF ZIC2 SSH3
FAM76A FSCN1 CNNM2 TBC1D1 ZDHHC12 COA4 ALOX15 MAP3K11 SNAP47 MTG2 HM13-AS1 SH2D4A CRIP1 ACTMAP RNF207 RCCD1 KIF3C NUP42 SELENOF SEPTIN5 EXOSC1 MSH3 PTGER4 TFAP2E MYO16
BFSP2 ELOVL1 SYT7 RCBTB1 ACTR10 TRIM27 CRIP2 ARL2BP NFKBIB APLP2 IGFBP3 CHTOP KYAT1 TRAM2 CTR9 ARHGAP19 BPHL PHF8 GLS TLN1 SMCR5 ALDH9A1 PRELID2 ADAT3 MAP3K5
NEMP2 COMTD1 GLUD1 TMEM156 PRCC RBM28 NEIL2 FOSL2 ZFP64 PRRT3 ANKRD11 ATP7B AZI2 TPT1 LPP METAP2 OSBPL2 E2F1 ABHD14B CDC42EP4 MED16 C19orf84 POLE PLAT CELSR2
PSMG1 BZW2 STAR SMG1P5 PLSCR4 CYB561 MED31 S100A9 R3HCC1L AKR1C1 GMFB DCAF6 SUGT1 CD55 MRPL36 METTL6 ACAT2 LTBR FTSJ1 SASH1 F2RL1 ANKRD27 WASF1 DHX9 ATF7
DPY19L1 CTCFL SMCHD1 ANKRD39 ENO1-AS1 HDGF TBXAS1 TRIM25 RRM2B MSH5-SAPCD1 NR4A3 NHLRC3 BLOC1S1-RDH5 TECPR2 LINC00313 KCND2 ELMO2 LEKR1 ENKUR MST1R DDR1 DDX31 WWP2 KCNN2 NCS1
EIF4E3 ACTR1B ENTPD8 ZYG11A LAMA3 DECR1 AGPAT2 MDK GSDMB E2F2 MRPS30 TAF4 FKBP10 DEK OXTR SUPT4H1 FIBCD1 POLA2 SLC13A3 EFCAB11 TBC1D4 KLHL23 GPATCH2 CEP250 RGMB-AS1
SDF2L1 CNOT6L MICB TEAD2 PIP4K2C ADD1 MAPKBP1 GPR37 SLC4A8 REST NFIL3 PDE5A GRIN2B SNORD81 NDUFV3 DNM1L PLS1 PHYKPL GPX4 DACT3 CDKN2A F3 FANCE HYKK PIK3R3
MARCHF5 PRTFDC1 ANXA6 HBS1L SPN ME1 LZIC PRMT3 ZFP62 RUNDC3B TADA2A DLGAP1 USP13 ADAM17 RIPOR1 PLEKHM1P1 CCDC71L CSRP1 ZNFX1 NFYC EIF2A GNAI2 RIMS3 WDR18 KHDC1
ARF5 CEP152 OTUD3 RIGI COL25A1 EFNA1 TAGLN3 OTUD7B TMEM250 IRF8 ADRA1D FHIP2A GPSM1 ARHGAP17 CNTFR HMSD ZER1 ATRAID ADAMTS18 PCSK6 INO80D MYL6 ARK2N PRR12 ADAR
NOP53 SLC35G6 SIRT6 INVS TNKS2 PYCR2 LCAT CARF BLOC1S4 GPR20 KDM8 SAMSN1 WDR83 FAIM RUVBL2 MOV10 NOXA1 PLEKHM1 TSC22D4 CNOT2 DSTN GPRC5A MED10 CDK18 PRKCZ
HOXC12 KCNS2 HIPK3 MIR141 RAB5B NDE1 MMAA CEBPB LINC01600 FES OSR2 USP30 GFAP DOCK2 RRP8 MIR937 SETD1B IKZF5 GATA2 SLC66A3 TNFAIP8 HPRT1 PFN3 UBR2 KAT6B
ABCD2 AAMP BTG1 ANKS1A PRKAB1 RAPGEF1 SYNJ2 TBCC LHCGR MTMR4 SFXN4 IKBKG ANTKMT GCLM TLNRD1 CEMIP2 CEP170B TOP3A H3-3A C11orf86 POC1A NEIL1 ROMO1 ABHD3 EPHB2
DDX20 ABCD3 PNKD SENP8 FJX1 HEY2 ZDHHC2 TMEM200B ZNF280B HOOK2 S100A6 CLDND2 CD99 ZC3H10 MYOF SARS2 MCTP1 HES4 MIR4289 RAB3IL1 WNT6 PTPN11 PRH1-PRR4 B3GAT3 BEND3
TMCO4 MMRN2 REXO5 RUSC1-AS1 TSG101 RESF1 NACC2 SULT1A4 HDAC7 AP1S2 TP53BP2 INHBC ZNF436 WDR81 FAM186B PRECSIT CCN1 MIR31HG SCAF1 CRTC3 LASP1 NPW ABHD15 EGFR SERGEF
MYO9A SULT1A2 MIR5187 F8A2 HSPE1 GPN2 TXNRD1 CDC25C BSG SNORD77 HMOX1 TLR10 TNNI3 PTK6 HOXA10 RERE ATF5 CBX6 SUMO2 PRDM12 PLAGL2 LYPD3 DGKI NCK1 PACSIN3
ETHE1 EXOC3 ING2 CACNB3 PARVA SDAD1 MIR661 HOMEZ SHMT2 MAN2B1 PCNX1 TPGS1 IMPDH2 TRMT6 SYTL4 CHPT1 SULT1E1 GAS5 BRD1 CHRNA3 TIFA KIFC2 HIVEP3 MIR4469 FBXL7
IGF2BP2 TSNAX KLRK1 IL2RG OPTN TMED4 CHMP2A DIAPH2 TMEM239 DICER1-AS1 CRLF1 ZBTB11 SEC22B MEAF6 CANT1 FAM131C NDUFS2 KAT14 SNORD10 MIR2277 ETFB TSLIG3B UPP1 MIR550A2 CPLANE2
U2AF1L4 PSME2 NFKBIE MIR484 HCFC1 SLPI SEMA4F DDAH2 DDX1 RBM45 AGO3 MEF2D MPG PPP1R15A SNAPC3 MLLT6 MICOS10-NBL1 HILPDA CTNNA1 CRYBG2 BAG4 RBMXL1 HECTD2 DENND4B FBLIM1
TFAM TAB2 RPS10-NUDT3 TIPRL TOP1 HIP1 NOL3 CCT4 ULK2 ATP6V1B2 NUP62 NR2F6 PLXNA3 WDR54 CSH1 TEAD1 RASIP1 ZNF302 MIR3646 PRRC1 IL40 IL17REL MCRS1 RNASEH2B IRS1
AMFR HGF KIF21A FRMD8 GET3 CD46 ZNF443 BLVRB ZSWIM8 ZEB2-AS1 CCDC88C FKBP5 TFAP2C PLLP RNF14 POLD4 KDM4A-AS1 SMIM14 ZNF33A NACC1 MYORG MTCH1 UPF3A MAGEC2 LAMC1
DENND4A PKN3 PCYT2 HSPA9 MIR4435-1 CRAMP1 CPT2 VEGFA NQO1 LAMB3 AVPI1 MIDN MIR4710 TRAPPC3L ADCY8 RAN ST7 ZHX1 MIR3193 PPP4R3A DEFB104A DDA1 TUSC1 DHX35 HTT
TMOD1 ALG11 AUP1 LETM2 PEDS1 NNAT GNA12 ZNF766 MIR425 NEURL1 BAG3 ADM CCDC177 MAD2L2 MIR3650 HFE MIA2 DMPK TRIM8 TBL1XR1 KHSRP PCMTD2 JRKL CDC7 PTCH1
SIX5 CTF1 FOLR1 WDR87 SERPINB8 ORAI1 ITSN1 EIF3J-DT PRMT2IP CPNE8 WWC2 CLN3 SLC25A42 ADAM9 LRP8 C20orf203 IL11 NRG1 PLCB2 ATPSCKMT FBXO41 RHOBTB2 SLC29A2 ALG6 HOXA2
ADRA1A MOB1A FAM53B SRSF4 MIR4435-2 ARPC5 TEAD4 CCDC85B GH2 ZNF10 HDDC3 LINC01465 KLLN PKD2L2 TKFC FADS1 PLCL1 PMS1 LPIN2 PCMTD1 PDE8A GPR3 MICAL1 CNGA1 ABCB1
ACHE HYAL3 LDAH SCAF8 DLG4 KLHL11 IER5L RRAD TERF1 LMTK1 MYF6 PIP5K1A TSEN54 HSP90AA1 TLR1 NDUFAF3 BDNF UHMK1 APAF1 KRT4 ITGB4 SLC9A3-OT1 ZBTB4 ZFHX3 MSRB1
RUNX1 EIF2B5 BBOF1 CIC ADRA1B USB1 SNAP25 ENPP2 ADAMTS1 CACNA2D2 HELZ H1-0 GSTO1 ARHGEF5 LEO1 DOC2B LY6E EVA1C DAGLB MIR1258 MANEA MMP9 DDX39B MED11 HDAC4
KICS2 MAGEC1 RRM2 GPR137C SNORD80 CD59 ZNF326 LOC646903 C1QTNF1-AS1 STYXL2 CARD19 EPB41L4B RAD52 GAS2L1 GTPBP3 ADCK5 PIM3 CDK2 GABBR2 LOC100507557 MUS81 CITED4 ARL3 ELP1 MROH6
CCL3 SEL1L NME7 PGM1 SNHG4 SLC25A36 HBP1 TXN SH3TC1 IL24 SLC11A1 NUBP2 MRPS35 ANKRD13B NFKB1 NUAK2 ATL3 NFS1 BMAL1 KIDINS220 GCC1 DHX30 VPS26C MIR1184-1 CABIN1
CA9 NTNG2 MXD4 SCAMP4 UBL3 ECD POU2F1 SLC25A38 NEU1 BNIP2 RPL32 NUP98 PACSIN2 PKM SLC6A9 COL4A4 PRICKLE4 MIR24-2 HGFAC HAGH MILIP BCKDK HNRNPH1 GSR MIR3960
HTR1D TRAPPC10 EBF3 SDC4 TADA1 LCOR ZNF438 ARID3A OTULINL KDM3B COL12A1 ZC4H2 WBP4 THEM4 HERC5 SUMO4 GNPNAT1 ANKRD36 SCRIB OIP5 GLTP BOP1 PSMD5 RHPN1 IP6K1
MSH5 PRR14 SHLD2 BIRC6 APPL2 MYO18A PFKFB3 IPO8 UBN1 ARMH3 LOC100506207 PTK2 SNORD96A CREB3L4 BLZF1 LHX1 MUC4 POPDC3 HGSNAT HYI IL4 KMT2B DCPH1 MIR4534 PITRM1
TPM2 CASP9 ABHD8 SCNN1G SPRY2 RPS6KA1 AMOTL2 NPY1R ANOS1 ADAM10 TUBB3 OPN3 TBR1 VAV3 CNNM4 G6PD AFF1 ALOX5AP SAP30L-AS1 ORC6 PTMA FAM221B CASP3 SFI1 LSM5
EPB41L2 WNT7B SMG7 SKA2 SERPINI1 AHCY YIPF3 TRIM26 CDC42BPG P2RY6 FOXI3 CCDC57 PTPN14 JADE2 ELF4 MEIS2 ATAD2B RHEBL1 EXOC3L4 POLR1D TPBG TALDO1 DDB1 BAHD1 PIK3R2
BAD AIFM2 PHYH GPA33 AURKAIP1 SAMD11 MAPK9 SNAP91 JUND UBE2L3 KLF10 ZNF25 HR TIMCC RASSF1 HOOK3 IFT88 ABHD14A MUC2 SFXN5 ARHGEF17 DNAJA3 MIR4520-2 TAGLN2 P4HTM
MGST3 HK1 TRAM1 STX10 ZNF319 ARL8B POGLUT2 EHMT1 CPEB4 IRX3 ATP5PD TRAPPC4 HSPA1L MET NF1 FAHD1 MELTF-AS1 PYROXD2 KRT15 KBTBD2 TACO1 PKP2 NUDT8 TRIM47 LIMK2
SYNC STX16-NPEPL1 CYP51A1 JUNB PPM1M SGCA PRR14L TEAD3 CASKIN1 DISP3 FIBP CACNA2D1 NCKAP1 LRRC8A NR4A1 RHOC PTPRJ HAPSTR1 DVL1 ANKRD13D CHD7 SF3B2 TUBA1C SNRNP40 CARNMT1
PLEC TMEM170A GUCA2A DENND1C STOX1 GXYLT1 BRS3 KANK1 NEIL3 MBNL1-AS1 COX8A DUSP8 MATR3 BAMBI TENT5A KCNN4 P4HA1 IGFLR1 SFTPC MIR3935 MIP TATDN3 SOBP TTLL1 MMP2
THBS1 TPO KIF9-AS1 GATA6 PKN2 RYBP ITPR2 STARD4 PUSL1 HEMK1 SIK1 MLX ADSS2 SRSF9 PANX1 ACSF3 NMI TRIM37 RNF168 WDR90 PAQR8 CEP112 TCIRG1 SLC50A1 CPLANE1
RAB4B-EGLN2 CCDC68 S1PR4 ZFTA KCNIP4 ICOSLG RFK MIR3908 SH3GL1 WNT3A CDC34 MMP11 PA2G4 TMC6 DYNLT2B RAB11FIP3 ANKRD36B KCTD19 PPP1R15B SET IQCE SNHG15 ERBB3 PCSK9 LINC00319
BMPR2 BRF1 MAP3K14 TSPAN1 HIVEP1 TAOK1 SCARB1 COQ8B ZNF641 SPRYD7 TOR1AIP1 FBLN1 CUX1 RFX7 CGB3 NINJ1 IRAG1 RRS1 CCDC107 CC2D1B LOC399815 PAK6 POLR1G TBX2 SMAD3
SERPINA3 PHTF1 LATS1 TDRD10 SMARCD2 SLC25A10 LSM2 NBDY NPAS3 DSG3 SLC39A13 VASN SMG7-AS1 CXCL5 GIT1 NUCKS1 SYBU KCNK9 SCN1A PWWP2B FREM2 CLCN4 LRRC41 CDKN1A TSPAN2
CBX2 SCX LHX2 FA2H WNT1 CARHSP1 CD63 ATP1B3 CNDP2 CAPNS1 LNPEP CDK5 PECAM1 PTGDS ST3GAL4 CDKL3 CD53 IBA57 MGAT3 SAMD8 TMEM187 MB CYBA CEBPG MIR4648
CXCR4 BRAF DSG2 THAP1 DLK1 LRRC75A FAM219A KCNJ18 CNOT6 NR1D2 DGKA ZNF653 OTUB1 C21orf58 SPECC1 LINC00707 PPP1R13L NXNL2 PTP4A2 IFNG APEX1 ADCY1 MIR2861 PPFIA1 TNFAIP1
IL3 SLC7A7 SRPX2 FAM161B KLF2 DHRS12 STK36 WDR74 TMC8 USP3-AS1 ACBD4 PPP6C SLC5A6 CDC14A FRMD6-AS1 RAD51 SNORA70 SLC9D1 GALNT11 PWP2 CFTR C6orf89 CBLIF AKIP1 YTHDF2
GABARAPL3 HPS6 RNFT1 CFDP1 CELF6 SEPTIN9 ETS1 ZNF703 DOCK5 REV3L HSBP1 MBTD1 ACAP2 NFYA MIR3621 IGSF3 ORMDL1 USP25 TAF4B PCGF5 MXD3 CCDC38 TMSB4X TMEM37 ANXA2
ARID5B ZMAT5 CCDC169 MRPS31P5 CTSD RAET1E-AS1 NCBP1 ZMYND12 RIF1 TSC22D2 ATP12A SLC25A16 MIR4514 ZNF573 LOC344967 SIAH2 SHCBP1 ACP6 PRR15 CYB561D1 LYN MIX23 ATG16L2 FOXN2 CBFB
CD276 SLC22A4 PPM1B CLEC17A TMEM215 CD82 GPR157 F8A1 S100A11 MMP7 ACD SMC5 SHROOM1 POLRMT ZNF696 MEGF9 MIR1281 MYO5A C2CD2L GAST KRTAP5-AS1 PM20D2 ZNF76 LINC00482 LPCAT4
EIF2B2 PSMA7 KCNK1 PCNX3 STK3 RGMA ARHGEF40 SSTR5-AS1 CSMD3 CXCR5 IMPDH1 C7orf25 SLC48A1 HTRA2 MLLT10 DBH CLCF1 CALR RPP25 TSEN34 MIR4751 MIR126 NID1 GOLM2 SFRP2
ZBED5 STK10 TNK2 SEMA6C DPH5 BLMH GPRC5C RNF141 HMGXB3 THAP5 TRIM45 EPHX4 AHNAK CDH22 ZNF689 RBM47 MIR20A SEC22C SCMH1 SRP9 SENP3 EPPK1 NEAT1 PMS2P1 SRMS
SORT1 UTP4 HCG18 LINC00111 ITPK1 MPI RACK1 NDUFAF6 WWC2-AS2 SETD3 KRT16 PLP2 CEPT1 DBNL TINAGL1 ZBTB7B MCRIP2 EPHA1-AS1 ASS1 OMA1 HCG17 DDIT4 GRIN2D CDYL MOB3C
ZHX1-C8orf76 MYC LINC00479 CACTIN-AS1 ARPC4 RRS1-DT FBXO46 CDR2 LINC02209 RNF13 LRRC37A3 NPC1 MIR196B TFAP4 CYP11A1 CLTA YIPF6 SNORA74A SEMA3B MIOS LPP-AS2 AJUBA SPTBN4 CXorf38 SEMA6A
RNF169 LIG3 ZP3 MIR3677 CYP20A1 RIMS4 AMPH HAL PALS1 CIRBP PPP1R14B ZSCAN31 TXNDC11 LRRC26 FBXL14 SFXN2 MAPK8IP3 CCDC85C TRAF3IP2-AS1 LOC284865 TMEM45A IL13RA2 CLK2 ZFAND5 ROM1
NPHP3-AS1 HNRNPLL AQP1 ZNF248 JAK2 ZYX MOCS2 RAB31 SMG1 AP3S2 USP27X-DT RANGAP1 MIR19A CSNK2B ZDHHC14 MIR4523 TRAF4 DIPK2A TUBGCP2 KRT5 FOXF2 FAM3C EPHA3 NR1D1 EGR4
ATXN2 LOC100507373 MAP1S ZNF787 JMJD4 MRFAP1L1 ATP5F1E ADCY9 JUP FAS TMEM14A CEP57L1 HSBP1L1 ASIC4 SLC30A1 ACBD5 SNORD12 TLCD2 MCM3 GAL3ST3 RHOF RRAGA CSTB MIR17 C3
S100P LRRC20 ITPKA LINC01270 RFC1 TK1 EML2-AS1 EIF4ENIF1 DAZAP1 ADHFE1 WNT11 BIRC3 TXNL4A OGG1 SDC1 PLEKHA4 DOCK3 SMAD2 SH3GLB2 ATAD1 PAPOLA DRAXIN JKAMP ZNF24 FLJ42351
CIRBP-AS1 LAMB2 FOXH1 PATJ NR4A2 TTC7A NSD1 MIR4515 ACTB ZMIZ1-AS1 ARRDC1-AS1 MAP3K12 TIMP4 DRAP1 HNRNPA1L2 CDKN1C LLGL2 ZNF282 EIF4A3 RPS10 GCN1 CARINH FNDC11 TRIB1 SOX12
SNAI3-AS1 DHTKD1 TMEM106B UBTF SLX1B-SULT1A4 KAT5 TSNAXIP1 CDIP1 USP42 NPM1 CLIC3 SOS1 LOC100294145 SEPTIN6 MGAT1 ARPC4-TTLL3 SPOP TRERF1 NLGN2 MAN2A2 PTGES2-DT TAS1R3 GAPVD1 MIR18A A2M-AS1
AUNIP SETD5 MANBA RAB7A CSPG4 RBL1 MYO1C TNFSF13 MAN1B1 ITGA2 AADAT MSLN RUFY2 MIR1250 HRH1 GFPT1 SACK1A FBXO24 L3MBTL1 PPARG ZNF527 SLC12A2 DSN1 MIR1224 TMEM59L
LRP5 TMEM263 SETD2 SEH1L MIR675 IAH1 MIB1 HSPB1 NEK2 FAM50B YBX2 LINC00112 NRGN EDA ISG15 EIF1B-AS1 MCCC1 RAB4B RPL37 LY6K GNAI1 GOLIM4 AQP2 INSM1 PTAR1
MZB1 GFM2 ABHD11 MACO1 C1QL2 SDF4 MSL3 CDCA5 VAV2 RND2 TNS3 ALPG LMNB1 SPIRE2 CLDN4 FAR1 TP53 SLC6A4 APOM DDX5 SPRED2 ZNF672 L2HGDH CFAP410 ANKHD1-EIF4EBP3
SLX1A DAG1 GCH1 MAGIX GPSM2 SNORD75 TTC17 MIR23A SYT3 SARS1 ZNF318 CALB2 UQCRH ME2 TRIR LINC00887 APOBR SLC38A2 COQ4 LRRC74B LRRC59 PRPF18 DTWD2 SHBG FXN
HMCES PGAP6 CNTNAP1 SLC20A1 PITPNM1 GSE1 SUCLG2 TRIM41 TIPE1 TRADD VASP MIR5587 GPR137 ERI2 PPA1 SOD1 KRT14 CXCL8 ITGB1 HDLBP ABITRAM GM2A P3H4 NBN FGFR4
SURF6 RANBP9 TOR3A PPIA CEP295 AMACR ZNF385B CHCHD4 ELN CEBPA-DT KLF3 HMCN1 APH1A LEMD3 CFAP43 SEPT5-GP1BB POLR1C BORCS6 METTL8 ADGRG3 DTNBP1 AP2M1 NADK2 SERPINE1 BCL3
SMAGP MAPK6 ARIH2OS YWHAH-AS1 SEMA4B SYCE1L PBX3 ECE2 CCDC50 EID2 CAD TMEM95 ALDOA TPH1 SULT1A1 LINC01126 ANKHD1 NAA25 SPEN-AS1 GTPBP1 FUCA1 VSIG10 MIRLET7I ADK RLF
MIR1908 SNRPA1 MBD1 DENND1A PLA2G4A SNORD74 SEC61A2 SACK1F ZKSCAN2 DLG5 DNLZ FBXL8 USP43 ATP1A3 NR2F1-AS1 ACACA SLC25A21 NCOA5 PMS2P2 VEGFB GRHL3 DLG2 BATF3 PCNT TBC1D23
TMEM14B EML3 OBSL1 IGF2BP3 ZNF143 COL27A1 FBXO36 TMEM38A ABCC5 WDSUB1 CDK6 SCAND1 ZNF783 TRIP6 RASGRP2 KCNA5 POFUT1 CCDC162P LBHD1 TIMM50 CHST1 NUP210 PSG1 CELSR1 IGF1R
REXO1 LINC00921 DUT NAIF1 ARL6IP4 MORF4L1 GCLC APP TSPAN17 UBA6-DT EGR3 SRCIN1 KLF3-AS1 TMEM35B KIT ABHD5 MIR19B1 BTC S100A2 PDCD6 RPRD2 AKAP9 SPSB3 STK26 ISCA1
COPS3 SMIM13 ZNRF1 NAGLU SP3 NOVA2 PAICS FAM24B PTDSS2 YOD1 VIPR1 SIRT2 RHPN2 OARD1 PAGR1 SLC17A7 SP1 PICALM MAP7D1 HK2 ZNF37BP ITPKC YWHAE SETBP1 SLC35A3
ZNF775 NIPBL-DT ENG CDH1 CD164 FUT8 PDIA5 EXOC3-AS1 NUDT18 LOC100289561 TMEM150A C3orf18 LY86 FBXW2 FAM120AOS UBE2Q1 DDX59 CST9 UST VEGFC TNFSF14 CACNG4 FAM20B CHRNA7 TOM1L2
RGL1 G3BP1 FNDC8 MOXD1 ZNF341 ABL1 H6PD CHEK2 MT1A MIR22 ZNF500 ODF2 MFSD12 MIR26B SLCO4A1 LIN37 MIR4733 EXT1 FFAR2 ATP2A3 SLC6A10P LOC388242 COX5B MIR4287 NARF
CLTB TPM4 RRM1 TTF1 RASAL2-AS1 SHB PLEKHA2 N4BP2 KCTD15 SAMD10 TMPRSS9 ZNF436-AS1 DDX55 ZFAS1 POLD2 SYNE2 BCAN CELF4 NME6 SGK1 ADSS1 EPN2 USP20 MIR301A PIANP
RAI1 PMS2P5 STRIP2 FAM178B CDK16 PHACTR4 SETD9 SNORA37 MIR564 RASSF8-AS1 JAK3 ENTPD5 PSMB7 STARD4-AS1 RSRP1 MDM2 WDFY2 PLK3 NCBP2 RASAL3 NUMA1 ZFAND6 ELF2 BCRP2 EXD3
TMEM42 TBL1X PMPCA RPS25 NFIC UBE3B MIR17HG CEP95 COQ2 CD70 MARVELD2 CCNB1 ACBD6 TTC21B RBPJ MID1IP1 PLCG2 PLEKHG2 MEF2A OSCP1 P4HB NEK8 SPI1 NOS1 MBOAT7
PRKCB WDR7 MIR4453 FAF1 PRDX6 PRDX4 CRYAB PAK2 LOC257396 SLX1B PPP1R9B ETFA DOK1 KIF4A RAD51D GAA ACAD9 MTMR9 TMEM178A MIR4530 LBX1-AS1 HSF1 NFKBIL1 NECAP1 P2RX1
C12orf75 SDE2 RNF170 RCN1 NALF1 CBX3P2 VDAC1 CPNE2 COL7A1 BCDIN3D CITED1 TP73 RNASET2 PSENEN BIRC7 RELB MAP3K6 LDLRAP1 ENTR1 AKAP1 RPS27L SMC5-DT PHF13 FNBP1 NAB1
ERC1 UBL4A PKP3 NGRN NEK9 ABRAXAS1 SH2D6 PRIM2 VCF1 SUPT7L MTCH2 TNRC6A FBXO4 GJC2 ABR PIERCE1 MYO6 CDK9 BLOC1S1 ANKH NFIB ARL4A ROGDI SERTAD3 ALX4
MAPT OGFRP1 DLST MTHFR MAP3K8 EP300 ENHO TMEM185B BCL9L RNF19A DCBLD2 LINC00623 EVPLL TFAP2A DNTTIP1 PIM1 RIMKLB MESP1 ZNF607 MIR4674 ZDHHC17 SLC52A2 DDX17 CCDC3 PCID2
SIN3A CSTF1 ANKRD33B JOSD1 SP5 LINC01634 NAP1L4 TFRC B3GALT9 SQSTM1 ARHGAP4 ZNF593 TCN2 ERBB2 FKBP2 RARA PRRT1 TSHR INTS2 JAG1 APOA2 NF2 MIR4284 DQX1 CACFD1
TEX2 KLF9 PCNX2 ZCCHC24 ACTR1A KLHL27 CDH17 HOXA9 FAM89B GALM RAD51-AS1 BFAR C8orf58 LAMA5 GSG1L HRAS GMDS TAPBP DYNLT1 ANXA8 KSR2 MIR940 UBE2F-SCLY SNORA9 SNORD78
MIR23AHG INHA HMGA1 SLC25A45 GTF2I EPHA2 SMG1P3 CSTA PTPN7 SLC39A5 SERPINB2 PLAUR PEX2 MYH7B MIR639 CACUL1 HEBP2 BACE1 DLG5-AS1 LITATS1 PGBD2 VSTM2L PINK1 EID1 SRF
PXMP2 KLF11 PSEN2 LACTB2-AS1 OSER1-DT UCKL1 DEPDC1B MYG1 PCDHB11 TGIF2 ATXN10 TGFA ABTB2 IST1 GMPPB AGA TMEM141 HMX1 MFHAS1 TM2D1 SNORD76 CBFA2T2 PLEKHA1 C2orf42 PEX5
BARX1 SLC2A8 IER3 PMEL PDE7A DNAJA2 WASHC2A NIPA2 RTBDN CDC42EP2 MIR4638 FLI1 TICAM1 LINC02026 LINC00941 NHERF2 DMXL1 ATG5 ANKRD24 HOXA10-AS SPATA12 MATCAP2 RDH5 SMC3 MINPP1
HOXD11 ZNF426 UCHL5 FGF13 TGFB3 UNC5A SHARPIN INTS6 AP5B1 RRBP1 UBTD1 MIR92B CCDC82 PDGFA-DT UBE2D3 CHASERR ENO1 TRMT1 CEP83-DT MRPS14 ASPDH IL4I1 FLII SLC9A2 SRC
C10orf62 PPP1R35 SLC27A3 KTN1-AS1 BEST3 FASN PLEKHN1 PRKAB2 GNA13 USP33 LHX4 SPNS1 METRN C9orf72 RAD50 GRWD1 XK CD300LG GAPDH FEM1B RRAGB HSPE1-MOB4 SNX33 CLDN9 FLJ12825
PRICKLE3 BTBD3 B3GALT6 AMIGO3 UBE2F HTR6 HECW2 ATPAF2 TOB2 PET117 CAMKK1 PHLDB2 GABPB1-AS1 KMT2A KAT7 LNX2 CCDC169-SOHLH2 THPO RNU6ATAC KCMF1 HEXIM1 TUBG2 CPT1A GALNT3 NUCLEOLIN
PDZK1 ANKAR TMEM190 TAB3 PIGY TRIM55 MIR548AO ARL6IP1 RPL36AL MMS19 WDR37 WWP1 TEF RO60 CLIP1 NRG2 PPP4R1 RB1 SNORD79 ZBED11 FGFR3 PENK FANCA ADH6 B4GALT5
TRIM52 HSPA1A CARS2 MARK1 MTFR1L ERCC1 PHLDA3 SKIL LINC01619 LHX3 LOC100506100 CLCC1 XPO6 GALC DYNLL1 DCBLD1 TRIM65 CHST6 HES1 CCNK FBXW7 GOLGA5 ZHX2 TMEM44 RRAS2
BHLHE23 ADRB1 SLC4A2 GPC3 DHX8 AKAP8L TGIF2-RAB5IF FAM50A ZBED5-AS1 CENPBD2P KCTD1 ZNF511 GLYR1 TNFRSF13B TIMP2 SNX14 FUT4 ZDHHC23 TUBB6 SPHK1 MIR181A2HG SNAP25-AS1 LRRK1 MIR548AD ZNF488
TDP1 EEIG1 FAM117B TSPAN4 PARP4 ARHGDIA TBC1D5 PPM1F EHD1 PPM1D DMGDH SGMS1 EVX2 PTGES CDX2 RNF2 FLNC RNF25 KRT17 NIBAN2 DNAJC21 TEDC1 SUFU SCAMP2 ERI3
KLF13 CYP3A4 TEX22 SLC25A28 PPM1K DYNLT4 CCND1 JAZF1-AS1 ZNF526 ABCC4 NDUFS6 PCDH12 MADCAM1 PLEKHA8 ICE1 PIK3AP1 TTBK2 TGFBR3 SULT1A3 EOMES RRAS GJB5 RAD51B USP39 CDCA4
KATNBL1 ATG3 ANLN NAXE SLC35H1 LENG8 IDE MIR4500HG MIPEP SNORA31 TSKU MIR4522 ZXDA TCF3 DSG1 RILPL1 OSBPL9 AKIRIN2 ERGIC1 NRP1 ALDH1B1 SREBF1 CUTALP CRABP2 MAP3K3
PLEKHH3 FAM24B-CUZD1 HCK AP5S1 TIPARP-AS1 HIGD2B SARAF CDKL1 GAS2L3 CD44 NUAK1 CATSPERD HSD17B2 CNOT12 NR3C2 SCN8A IL15 TNXB SLC12A2-DT CNNM1 PEA15 AGBL5 MIEF2 VTRNA1-2 EEA1
LINC00862 CGAS ARSG TMEM184A ZFYVE27 NPTN GABPB1-IT1 P4HA2 GUSB DDB2 TAF11 ARHGEF28 MIR3190 RANBP10 MYRF TRMT1L SMYD5 TP53I13 PPARGC1B FXYD7 C17orf100 CTDP1 ELF3 YARS1 INHBB
PYGL CDHR2 PLPBP FERMT2 AMIGO2 CCDC32 CLNS1A FZD5 DKFZP434A062 IQCN MRPS18C MKNK1 NASP RPL7 DENND3 DNMT1 CNTN1 NLRX1 FASTKD3 CTBP1 LOC728613 UQCC6 ODC1 TINCR CCN3
KCNMB4 ORC2 PHTF2 MIR3622B KISS1
